resistance to brefeldin A (part 1 of 2)
Schizosaccharomyces pombe, PomBase single-locus phenotype annotations

An increased chemical resistance phenotype observed in the vegetative growth phase of the life cycle in which cells grow in the presence of a higher concentration of brefeldin A than normal.

Identifier: FYPO:0000067
Synonyms: resistance to BFA; resistance to brefeldin A during vegetative growth; resistant to Brefeldin A
Parent terms: is a increased resistance to chemical during vegetative growth

Genes whose perturbation gives this phenotype (736):
- aar2: aar2delta (deletion, cell growth assay) PMID:37787768
- abc2: abc2delta (deletion, cell growth assay) PMID:37787768
- abp2: abp2delta (deletion, cell growth assay) PMID:34984977
- abz2: abz2delta (deletion, cell growth assay) PMID:37787768
- acl1: acl1delta (deletion, cell growth assay) PMID:37787768
- acp2 (F-actin-capping protein beta subunit acp2): acp2delta (deletion, cell growth assay) PMID:37787768
- ada1: ada1delta (deletion, cell growth assay) PMID:37787768
- adg3 (beta-glucosidase Adg3): adg3delta (deletion, cell growth assay) PMID:37787768
- adh8: adh8delta (deletion, cell growth assay) PMID:37787768
- adl1: adl1delta (deletion, cell growth assay) PMID:37787768
- afg1: afg1delta (deletion, cell growth assay) PMID:37787768
- ago1: ago1delta (deletion, cell growth assay) PMID:37787768
- ale1 (MBOAT family O-acyltransferase): ale1delta (deletion, cell growth assay) PMID:37787768
- alp14: alp14delta (deletion, cell growth assay) PMID:37787768
- amk2: amk2delta (deletion, cell growth assay) PMID:37787768
- amo1: amo1delta (deletion, cell growth assay) PMID:37787768
- any1: any1delta (deletion, cell growth assay) PMID:37787768
- ape4: ape4delta (deletion, cell growth assay) PMID:37787768
- app1: app1delta (deletion, cell growth assay) PMID:37787768
- arf6 (ADP-ribosylation factor-like protein Arf6): arf6delta (deletion, cell growth assay) PMID:37787768
- arg3: arg3delta (deletion, cell growth assay) PMID:37787768
- arp42: arp42delta (deletion, cell growth assay) PMID:37787768; arp42delta (deletion, cell growth assay) PMID:18622392
- arp8: arp8delta (deletion, cell growth assay) PMID:37787768
- arp9: arp9delta (deletion, cell growth assay) PMID:37787768; arp9delta (deletion, cell growth assay) PMID:18622392
- arv1: arv1delta (deletion, cell growth assay) PMID:37787768
- ash2: ash2delta (deletion, cell growth assay) PMID:37787768
- ask1: ask1delta (deletion, cell growth assay) PMID:37787768
- atb2: atb2delta (deletion, cell growth assay) PMID:37787768
- atg43: atg43delta (deletion, cell growth assay) PMID:37787768
- atg6: atg6delta (deletion, cell growth assay) PMID:37787768
- ath1: ath1delta (deletion, cell growth assay) PMID:37787768
- atp4: atp4delta (deletion, cell growth assay) PMID:37787768
- atx1: atx1delta (deletion, cell growth assay) PMID:37787768
- aut12: mon1delta (deletion, cell growth assay) PMID:37787768
- bfr1: bfr1+ (wild_type, Overexpression, cell growth assay) PMID:9532803; bfr1+ (wild_type, Overexpression, cell growth assay) PMID:7883711; bfr1+ (wild_type, Overexpression, cell growth assay) PMID:7646493
- bit61: bit61delta (deletion, cell growth assay) PMID:37787768
- brc1: brc1delta (deletion, cell growth assay) PMID:37787768
- bst1: bst1delta (deletion, cell growth assay) PMID:37787768
- bub1: bub1delta (deletion, cell growth assay) PMID:37787768
- bud20 (zinc finger ribosome biogenesis protein): bud20delta (deletion, cell growth assay) PMID:37787768
- bun62: bun62delta (deletion, cell growth assay) PMID:37787768
- bxi1: bxi1delta (deletion, cell growth assay) PMID:37787768
- byr3: byr3delta (deletion, cell growth assay) PMID:37787768
- caf1: caf1delta (deletion, cell growth assay) PMID:37787768
- caf16: caf16delta (deletion, cell growth assay) PMID:37787768
- cam2 (myosin I light chain Cam2): cam2delta (deletion, cell growth assay) PMID:37787768
- cap1: cap1delta (deletion, cell growth assay) PMID:37787768
- car2: car2delta (deletion, cell growth assay) PMID:24463365
- cbc3: cbc3delta (deletion, cell growth assay) PMID:37787768
- cbf12: cbf12delta (deletion, cell growth assay) PMID:37787768
- cbp1: cbp1delta (deletion, cell growth assay) PMID:37787768
- cbp3: cbp3delta (deletion, cell growth assay) PMID:37787768
- cbp7 (protein Cbp7): cbp7delta (deletion, cell growth assay) PMID:37787768
- cbs2: cbs2delta (deletion, cell growth assay) PMID:37787768
- ccq1: ccq1delta (deletion, cell growth assay) PMID:37787768
- ccs1: ccs1delta (deletion, cell growth assay) PMID:37787768
- cdk11 (Cdk11-cyclinL compex kinase subunit Cdk11): cdk11delta (deletion, cell growth assay) PMID:37787768
- cdr1: cdr1delta (deletion, cell growth assay) PMID:37787768
- chk1 (protein kinase Chk1): chk1delta (deletion, cell growth assay) PMID:37787768
- chp1: chp1delta (deletion, cell growth assay) PMID:37787768
- cid12: cid12delta (deletion, cell growth assay) PMID:37787768
- cig1: cig1delta (deletion, cell growth assay) PMID:37787768
- cir2: cir2delta (deletion, cell growth assay) PMID:37787768
- cis4: cis4delta (deletion, cell growth assay) PMID:37787768
- cki1: cki1delta (deletion, cell growth assay) PMID:37787768
- clr3: clr3delta (deletion, cell growth assay) PMID:37787768
- clu1: clu1delta (deletion, cell growth assay) PMID:37787768
- cmc1: cmc2delta (deletion, cell growth assay) PMID:37787768
- cmc2: cmc1delta (deletion, cell growth assay) PMID:37787768
- cmt2: cmt2delta (deletion, cell growth assay) PMID:37787768
- cnp3: cnp3delta (deletion, cell growth assay) PMID:37787768
- coa6: coa6delta (deletion, cell growth assay) PMID:37787768
- coq10: coq10delta (deletion, cell growth assay) PMID:37787768
- coq12: coq12delta (deletion, cell growth assay) PMID:37787768
- coq8: coq8delta (deletion, cell growth assay) PMID:37787768
- cox20: cox20delta (deletion, cell growth assay) PMID:37787768
- cox5: cox5delta (deletion, cell growth assay) PMID:37787768
- cox9: cox9delta (deletion, cell growth assay) PMID:37787768
- crm1: caf2-3 (unknown, Not assayed or wild type, cell growth assay) PMID:9894913; mts10-1 (unknown, Not assayed or wild type, cell growth assay) PMID:23209828
- csc1: csc1delta (deletion, cell growth assay) PMID:37787768
- csi2: csi2delta (deletion, cell growth assay) PMID:37787768
- csr102: csr102delta (deletion, cell growth assay) PMID:37787768
- css1: css1delta (deletion, cell growth assay) PMID:37787768
- cti1: cti1delta (deletion, cell growth assay) PMID:37787768
- cti6: cti6delta (deletion, cell growth assay) PMID:37787768
- ctr1: ctr1delta (deletion, cell growth assay) PMID:37787768
- ctr4 (Cu(2+) transporter complex subunit Ctr4): ctr4delta (deletion, cell growth assay) PMID:37787768
- ctu1: ctu1delta (deletion, cell growth assay) PMID:37787768
- ctu2: ctu2delta (deletion, cell growth assay) PMID:37787768
- cue1: cue1delta (deletion, cell growth assay) PMID:37787768
- cwf11: cwf11delta (deletion, cell growth assay) PMID:37787768
- cwf14 (regulator Swf14): cwf14delta (deletion, cell growth assay) PMID:37787768
- cwf18: cwf18delta (deletion, cell growth assay) PMID:37787768
- cwf19: cwf19delta (deletion, cell growth assay) PMID:37787768
- cwf20: cwf20delta (deletion, cell growth assay) PMID:37787768
- cwf21: cwf21delta (deletion, cell growth assay) PMID:37787768
- cwh43: cwh43delta (deletion, cell growth assay) PMID:37787768
- cyc1: cyc1delta (deletion, cell growth assay) PMID:37787768
- cyc3: cyc3delta (deletion, cell growth assay) PMID:37787768
- dal2: dal2delta (deletion, cell growth assay) PMID:37787768
- dal52: dal52delta (deletion, cell growth assay) PMID:37787768
- dao1 (D-amino acid oxidase): dao1delta (deletion, cell growth assay) PMID:37787768
- dbl2: dbl2delta (deletion, cell growth assay) PMID:37787768
- dcr1: dcr1delta (deletion, cell growth assay) PMID:37787768
- dfg501: dfg501delta (deletion, cell growth assay) PMID:37787768
- dhm2: dhm2delta (deletion, cell growth assay) PMID:37787768
- did2: did2delta (deletion, cell growth assay) PMID:37787768
- dip1: dip1delta (deletion, cell growth assay) PMID:37787768
- dlc1: dlc1delta (deletion, cell growth assay) PMID:37787768
- dld2: dld2delta (deletion, cell growth assay) PMID:37787768
- dot2: dot2delta (deletion, cell growth assay) PMID:37787768
- dpb4: dpb4delta (deletion, cell growth assay) PMID:37787768
- dpc13: dpc13delta (deletion, cell growth assay) PMID:37787768
- dre2 (anamorsin family protein): dre2delta (deletion, cell growth assay) PMID:37787768
- dre4: dre4delta (deletion, cell growth assay) PMID:37787768
- dri1: dri1delta (deletion, cell growth assay) PMID:37787768
- dsc1: dsc1delta (deletion, cell growth assay) PMID:37787768
- dsc2: dsc2delta (deletion, cell growth assay) PMID:37787768
- dsc3: dsc3delta (deletion, cell growth assay) PMID:37787768
- dsc4 (DSC E3 ubiquitin ligase complex subunit Dsc4): dsc4delta (deletion, cell growth assay) PMID:37787768
- ebp1: ebp1delta (deletion, cell growth assay) PMID:37787768
- ecm33: ecm33delta (deletion, cell growth assay) PMID:37787768
- ect1 (ethanolamine-phosphate cytidylyltransferase): ect1delta (deletion, cell growth assay) PMID:37787768
- edc3: edc3delta (deletion, cell growth assay) PMID:37787768
- efc25: efc25delta (deletion, cell growth assay) PMID:37787768
- eft201: eft201delta (deletion, cell growth assay) PMID:37787768
- egd2: egd2delta (deletion, cell growth assay) PMID:37787768
- eki1 (choline kinase): eki1delta (deletion, cell growth assay) PMID:37787768
- elp6: elp6delta (deletion, cell growth assay) PMID:34984977
- emi5: sdh5delta (deletion, cell growth assay) PMID:37787768
- emp24: emp24delta (deletion, cell growth assay) PMID:37787768
- emp46: emp43delta (deletion, cell growth assay) PMID:37787768
- eng1: eng1delta (deletion, cell growth assay) PMID:37787768
- eos1: eos1delta (deletion, cell growth assay) PMID:37787768
- epr1: epr1delta (deletion, cell growth assay) PMID:37787768
- erf2: erf2delta (deletion, cell growth assay) PMID:37787768
- erg2: erg2delta (deletion, cell growth assay) PMID:37787768
- erm1: erm1delta (deletion, cell growth assay) PMID:37787768
- ero11: ero11delta (deletion, cell growth assay) PMID:37787768
- erv41: erv41delta (deletion, cell growth assay) PMID:37787768
- est1: est1delta (deletion, cell growth assay) PMID:37787768
- exo70: exo70delta (deletion, cell growth assay) PMID:37787768
- fex2: fex2delta (deletion, cell growth assay) PMID:37787768
- fhl1: fhl1delta (deletion, cell growth assay) PMID:37787768
- fit1: fit1delta (deletion, cell growth assay) PMID:37787768
- fkh2: fkh2delta (deletion, cell growth assay) PMID:37787768
- fmc1: fmc1delta (deletion, cell growth assay) PMID:37787768
- fnx1: fnx1delta (deletion, cell growth assay) PMID:37787768
- for3: for3delta (deletion, cell growth assay) PMID:37787768
- fra2: fra2delta (deletion, cell growth assay) PMID:37787768
- frp1: frp1delta (deletion, cell growth assay) PMID:37787768
- fsv1: fsv1delta (deletion, cell growth assay) PMID:37787768
- fta6: fta6delta (deletion, cell growth assay) PMID:37787768
- ftp105: hid1delta (deletion, cell growth assay) PMID:37787768; hid1delta (deletion, cell growth assay) PMID:40899782
- fus1: fus1delta (deletion, cell growth assay) PMID:37787768
- fyv4: fyv4delta (deletion, cell growth assay) PMID:37787768
- gaf1: gaf1delta (deletion, cell growth assay) PMID:37787768
- gcn1: gcn1delta (deletion, cell growth assay) PMID:37787768
- gcn20: gcn20delta (deletion, cell growth assay) PMID:37787768
- gcs2: gcs2delta (deletion, cell growth assay) PMID:37787768
- gda1: gda1delta (deletion, cell growth assay) PMID:37787768
- gdh1: gdh1delta (deletion, cell growth assay) PMID:37787768
- gdh2: gdh2delta (deletion, cell growth assay) PMID:37787768
- gea1: gea1+ (wild_type, Overexpression, cell growth assay) PMID:23457617
- gef2: gef2delta (deletion, cell growth assay) PMID:37787768
- gef3: gef3delta (deletion, cell growth assay) PMID:37787768
- get1: get1delta (deletion, cell growth assay) PMID:37787768
- get2 (GET complex subunit Get2): get2delta (deletion, cell growth assay) PMID:37787768
- get3: get3delta (deletion, cell growth assay) PMID:37787768
- get4: get4delta (deletion, cell growth assay) PMID:37787768
- ght5 (plasma membrane high-affinity glucose/fructose:proton symporter Ght5): ght5delta (deletion, cell growth assay) PMID:37787768
- ght8: ght8delta (deletion, cell growth assay) PMID:37787768
- gih35: gih35delta (deletion, cell growth assay) PMID:37787768
- gld1: gld1delta (deletion, cell growth assay) PMID:37787768
- glo2: glo2delta (deletion, cell growth assay) PMID:37787768
- glt1: glt1delta (deletion, cell growth assay) PMID:37787768
- gma12 (Golgi alpha-1,2-galactosyltransferase Gma12): gma12delta (deletion, cell growth assay) PMID:37787768
- gos1: gos1delta (deletion, cell growth assay) PMID:37787768
- gpa1: gpa1delta (deletion, cell growth assay) PMID:37787768
- gpd1 (glycerol-3-phosphate dehydrogenase Gpd1): gpd1delta (deletion, cell growth assay) PMID:34984977; gpd1delta (deletion, cell growth assay) PMID:37787768
- gpl1: gpl1delta (deletion, cell growth assay) PMID:37787768
- gpp74: gpp74delta (deletion, cell growth assay) PMID:37787768
- gpx1: gpx1delta (deletion, cell growth assay) PMID:34984977
- gsa1: gsa1delta (deletion, cell growth assay) PMID:24463365
- gtp1 (GTP-binding protein Gtp1): gtp1delta (deletion, cell growth assay) PMID:37787768
- gyp3 (GTPase-activating protein Gyp3): gyp3delta (deletion, cell growth assay) PMID:37787768
- hac1: hac1delta (deletion, cell growth assay) PMID:37787768
- hal4: hal4delta (deletion, cell growth assay) PMID:37787768
- hap2: hap2delta (deletion, cell growth assay) PMID:37787768
- hba1: hba1+ (wild_type, Overexpression, cell growth assay) PMID:8621569; caf1-21 (partial_amino_acid_deletion, Not assayed or wild type, cell growth assay) PMID:9894913; hba1delta (deletion, cell growth assay) PMID:37787768
- hel2: rqt1delta (deletion, cell growth assay) PMID:37787768
- hem25: hem25delta (deletion, cell growth assay) PMID:37787768
- hgh1: hgh1delta (deletion, cell growth assay) PMID:37787768
- hhp1: hhp1delta (deletion, cell growth assay) PMID:37787768
- hht2: hht2delta (deletion, cell growth assay) PMID:37787768
- hip1 (histone chaperone Hip1): hip1delta (deletion, cell growth assay) PMID:37787768
- hip4: hip4delta (deletion, cell growth assay) PMID:37787768
- hob1: hob1delta (deletion, cell growth assay) PMID:37787768
- hot13: hot13delta (deletion, cell growth assay) PMID:37787768
- hrp3: hrp3delta (deletion, cell growth assay) PMID:37787768
- hse1: hse1delta (deletion, cell growth assay) PMID:37787768
- hsr1: hsr1delta (deletion, cell growth assay) PMID:37787768
- hus1: hus1delta (deletion, cell growth assay) PMID:37787768
- iec1: iec1delta (deletion, cell growth assay) PMID:37787768
- iec3 (Ino80 complex subunit Iec3): iec3delta (deletion, cell growth assay) PMID:37787768
- iec5: iec5delta (deletion, cell growth assay) PMID:37787768
- ies2 (Ino80 complex subunit Ies2): ies2delta (deletion, cell growth assay) PMID:37787768
- ies4: ies4delta (deletion, cell growth assay) PMID:37787768
- imt1: imt1delta (deletion, cell growth assay) PMID:37787768
- ipk1: ipk1delta (deletion, cell growth assay) PMID:37787768
- ips1: ips1delta (deletion, cell growth assay) PMID:37787768
- isp6: isp6delta (deletion, cell growth assay) PMID:37787768
- iss10: iss10delta (deletion, cell growth assay) PMID:37787768
- iss9: iss9delta (deletion, cell growth assay) PMID:37787768
- ist1: ist1delta (deletion, cell growth assay) PMID:37787768
- iwr1: iwr1delta (deletion, cell growth assay) PMID:37787768
- izh3: izh3delta (deletion, cell growth assay) PMID:37787768
- klp9: klp9delta (deletion, cell growth assay) PMID:37787768
- kpa1: kpa1delta (deletion, cell growth assay) PMID:37787768
- lam2: lam2delta (deletion, cell growth assay) PMID:37787768
- lcp1: lcp1delta (deletion, cell growth assay) PMID:37787768
- leu5: leu5delta (deletion, cell growth assay) PMID:24463365; leu5delta (deletion, cell growth assay) PMID:37787768
- los1: los1delta (deletion, cell growth assay) PMID:37787768
- lub1: lub1delta (deletion, cell growth assay) PMID:37787768
- mac1: mac1delta (deletion, cell growth assay) PMID:37787768
- mad1: mad1delta (deletion, cell growth assay) PMID:37787768
- mak3: mak3delta (deletion, cell growth assay) PMID:37787768
- mal3: mal3delta (deletion, cell growth assay) PMID:37787768
- mam1: mam1delta (deletion, cell growth assay) PMID:37787768
- map3 (pheromone M-factor receptor Map3): map3delta (deletion, cell growth assay) PMID:37787768
- mbx2: mbx2delta (deletion, cell growth assay) PMID:37787768
- mca1: mca1delta (deletion, cell growth assay) PMID:37787768
- mcl1: mcl1delta (deletion, cell growth assay) PMID:37787768
- mde7: mde7delta (deletion, cell growth assay) PMID:37787768
- med6: med6delta (deletion, cell growth assay) PMID:37787768
- mek1: mek1delta (deletion, cell growth assay) PMID:37787768
- mex67: mex67delta (deletion, cell growth assay) PMID:37787768
- mfc1 (transporter mfc1): mfc1delta (deletion, cell growth assay) PMID:37787768
- mfs3: mfs3delta (deletion, cell growth assay) PMID:37787768
- mid1: mid1delta (deletion, cell growth assay) PMID:37787768
- mix17: mix17delta (deletion, cell growth assay) PMID:37787768
- mkt1 (post-transcriptional RNA stability regulator Mkt1): mkt1delta (deletion, cell growth assay) PMID:37787768
- mlo1: mlo1delta (deletion, cell growth assay) PMID:37787768
- mms2: mms2delta (deletion, cell growth assay) PMID:37787768
- mnh1: mnh1delta (deletion, cell growth assay) PMID:37787768
- mni1: mni1delta (deletion, cell growth assay) PMID:34984977; mni1delta (deletion, cell growth assay) PMID:37787768
- moc3: moc3delta (deletion, cell growth assay) PMID:37787768
- mod5: mod5delta (deletion, cell growth assay) PMID:37787768
- mpa1: mpa1delta (deletion, cell growth assay) PMID:37787768
- mpc1: mpc1delta (deletion, cell growth assay) PMID:24463365
- mpn1: mpn1delta (deletion, cell growth assay) PMID:37787768
- mpp6: mpp6delta (deletion, cell growth assay) PMID:37787768
- mpr1: mpr1delta (deletion, cell growth assay) PMID:37787768
- mrc1: mrc1delta (deletion, cell growth assay) PMID:37787768
- mrh5: mrh5delta (deletion, cell growth assay) PMID:37787768
- msc1: msc1delta (deletion, cell growth assay) PMID:37787768
- msh1: msh1delta (deletion, cell growth assay) PMID:37787768
- msh2: msh2delta (deletion, cell growth assay) PMID:37787768
- msh6: msh6delta (deletion, cell growth assay) PMID:37787768
- mso1: mso1delta (deletion, cell growth assay) PMID:37787768
- mto1: mto1delta (deletion, cell growth assay) PMID:37787768
- mts4: mts4-1 (unknown, Not assayed or wild type, cell growth assay) PMID:23209828
- mug124: mug124delta (deletion, cell growth assay) PMID:37787768
- mug178: mug178delta (deletion, cell growth assay) PMID:37787768
- mug184: mug184delta (deletion, cell growth assay) PMID:37787768
- mug24: mug24delta (deletion, cell growth assay) PMID:37787768
- mug35: mug35delta (deletion, cell growth assay) PMID:37787768
- mug37: mug37delta (deletion, cell growth assay) PMID:37787768
- mug57: mug57delta (deletion, cell growth assay) PMID:37787768
- mug68: mug68delta (deletion, cell growth assay) PMID:37787768
- myo1: myo1delta (deletion, cell growth assay) PMID:37787768
- naa50 (NatA N-acetyltransferase subunit Naa50): naa50delta (deletion, cell growth assay) PMID:37787768
- nab3: nab3delta (deletion, cell growth assay) PMID:37787768
- nas6: nas6delta (deletion, cell growth assay) PMID:37787768
- nde1: nde1delta (deletion, cell growth assay) PMID:37787768
- ndk1: ndk1delta (deletion, cell growth assay) PMID:34984977
- nfs1: nfs1delta (deletion, cell growth assay) PMID:37787768
- nhe1: nhe1delta (deletion, cell growth assay) PMID:37787768
- nht1 (Ino80 complex HMG box subunit Nht1): nht1delta (deletion, cell growth assay) PMID:37787768
- nif1: nif1delta (deletion, cell growth assay) PMID:37787768
- nod1: nod1delta (deletion, cell growth assay) PMID:37787768
- nop52: nop52delta (deletion, cell growth assay) PMID:37787768
- npr2: npr2delta (deletion, cell growth assay) PMID:37787768
- nrm1: nrm1delta (deletion, cell growth assay) PMID:37787768
- nsk1: nsk1delta (deletion, cell growth assay) PMID:37787768
- nts1: nts1delta (deletion, cell growth assay) PMID:37787768
- ntu1: ntu1delta (deletion, cell growth assay) PMID:37787768
- nup132: nup132delta (deletion, cell growth assay) PMID:37787768
- nup184: nup184delta (deletion, cell growth assay) PMID:37787768
- nup37: nup37delta (deletion, cell growth assay) PMID:37787768
- nup60 (nucleoporin Nup60): nup60delta (deletion, cell growth assay) PMID:37787768
- nup82: nup82delta (deletion, cell growth assay) PMID:37787768
- nxt1: nxt1delta (deletion, cell growth assay) PMID:37787768
- opy1: opy1delta (deletion, cell growth assay) PMID:37787768
- oss1: oss1delta (deletion, cell growth assay) PMID:37787768
- otu2: otu2delta (deletion, cell growth assay) PMID:37787768
- pab2: pab2delta (deletion, cell growth assay) PMID:37787768
- pabp: pabpdelta (deletion, cell growth assay) PMID:37787768
- pac2: pac2delta (deletion, cell growth assay) PMID:37787768
- pac3: pac3delta (deletion, cell growth assay) PMID:37787768
- paf1: paf1delta (deletion, cell growth assay) PMID:37787768
- pan2: pan2delta (deletion, cell growth assay) PMID:37787768
- pan3: pan3delta (deletion, cell growth assay) PMID:37787768
- pap1: caf3-89 (amino_acid_mutation, Not assayed or wild type, cell growth assay) PMID:14758541; pap1+ (wild_type, Overexpression, cell growth assay) PMID:9532803; pap1+ (wild_type, Overexpression, cell growth assay) PMID:7929079
- pas1: pas1delta (deletion, cell growth assay) PMID:37787768
- pby1: pby1delta (deletion, cell growth assay) PMID:37787768
- pcf2: pcf2delta (deletion, cell growth assay) PMID:37787768
- pcf3: pcf3delta (deletion, cell growth assay) PMID:37787768
- pck2: pck2delta (deletion, cell growth assay) PMID:37787768
- pcs60: pcs60delta (deletion, cell growth assay) PMID:37787768
- pdc201: pdc201delta (deletion, cell growth assay) PMID:37787768
- pdi3: pdi3delta (deletion, cell growth assay) PMID:37787768
- pdi5: pdi5delta (deletion, cell growth assay) PMID:37787768
- pdx1: pdx1delta (deletion, cell growth assay) PMID:37787768
- pep7: pep7delta (deletion, cell growth assay) PMID:24463365; pep7delta (deletion, cell growth assay) PMID:37787768
- pfl3 (DIPSY family glycoprotein): pfl3delta (deletion, cell growth assay) PMID:37787768
- phb2: phb2delta (deletion, cell growth assay) PMID:37787768
- pho7: pho7delta (deletion, cell growth assay) PMID:37787768
- pho84 (inorganic phosphate transporter): pho84delta (deletion, cell growth assay) PMID:37787768
- pho843: pho843delta (deletion, cell growth assay) PMID:37787768
- php2: php2delta (deletion, cell growth assay) PMID:37787768
- pht1: pht1delta (deletion, cell growth assay) PMID:34984977; pht1delta (deletion, cell growth assay) PMID:37787768
- pib2: pib2delta (deletion, cell growth assay) PMID:37787768
- pil2: pil2delta (deletion, cell growth assay) PMID:37787768
- pin1 (peptidyl-prolyl cis-trans isomerase Pin1): pin1delta (deletion, cell growth assay) PMID:37787768
- pit1: pit1delta (deletion, cell growth assay) PMID:37787768
- pkl1 (kinesin-14 family minus-end directed microtubule motor Pkl1): pkl1delta (deletion, cell growth assay) PMID:37787768
- pld1: pld1delta (deletion, cell growth assay) PMID:37787768
- pli1: pli1delta (deletion, cell growth assay) PMID:37787768
- pmd1: pmd1delta (deletion, cell growth assay) PMID:37787768; pmd1delta (deletion, cell growth assay) PMID:16849797
- pmr1: pmr1delta (deletion, cell growth assay) PMID:37787768
- png2: png2delta (deletion, cell growth assay) PMID:37787768
- png3: png3delta (deletion, cell growth assay) PMID:37787768
- pnk1 (DNA kinase/phosphatase Pnk1): pnk1delta (deletion, cell growth assay) PMID:37787768
- pof3: pof3delta (deletion, cell growth assay) PMID:37787768
- pog1: pog1delta (deletion, cell growth assay) PMID:37787768
- poz1: poz1delta (deletion, cell growth assay) PMID:37787768
- ppa3: ppa3delta (deletion, cell growth assay) PMID:37787768
- pph3: pph3delta (deletion, cell growth assay) PMID:37787768
- ppk11: ppk11delta (deletion, cell growth assay) PMID:37787768
- ppk16: ppk16delta (deletion, cell growth assay) PMID:37787768
- ppk29: ppk29delta (deletion, cell growth assay) PMID:37787768
- ppk30: ppk30delta (deletion, cell growth assay) PMID:37787768
- ppm1: ppm1delta (deletion, cell growth assay) PMID:37787768
- ppr2: ppr2delta (deletion, cell growth assay) PMID:37787768
- ppr5: ppr5delta (deletion, cell growth assay) PMID:37787768
- pre3: mts8-1 (disruption, Not assayed or wild type, cell growth assay) PMID:23209828
- pre4: mts9-1 (unknown, Not assayed or wild type, cell growth assay) PMID:23209828
- pre6: mts7-1 (unknown, Not assayed or wild type, cell growth assay) PMID:23209828
- pre9: pre9delta (deletion, cell growth assay) PMID:37787768
- prp17: prp17delta (deletion, cell growth assay) PMID:37787768
- prz1: prz1delta (deletion, cell growth assay) PMID:37787768
- psk1: psk1delta (deletion, cell growth assay) PMID:37787768
- psl1: psl1delta (deletion, cell growth assay) PMID:37787768
- psp3: psp3delta (deletion, cell growth assay) PMID:37787768
- psy2: psy2delta (deletion, cell growth assay) PMID:37787768
- ptp4: ptp4delta (deletion, cell growth assay) PMID:37787768
- ptr2: ptr2delta (deletion, cell growth assay) PMID:37787768
- pub1: pub1delta (deletion, cell growth assay) PMID:37787768
- puf5: puf5delta (deletion, cell growth assay) PMID:37787768
- puf6 (Puf family RNA-binding protein Puf6): puf6delta (deletion, cell growth assay) PMID:37787768
- pup1: mts6-1 (unknown, Not assayed or wild type, cell growth assay) PMID:23209828
- pwi1: pwi1delta (deletion, cell growth assay) PMID:37787768
- pxa1: pxa1delta (deletion, cell growth assay) PMID:37787768
- pxr1: pxr1delta (deletion, cell growth assay) PMID:37787768
- pyp3: pyp3delta (deletion, cell growth assay) PMID:37787768
- qcr9: qcr9delta (deletion, cell growth assay) PMID:37787768
- qtr1: qtr1delta (deletion, cell growth assay) PMID:37787768
- rad16 (DNA repair endonuclease XPF): rad16delta (deletion, cell growth assay) PMID:37787768
- rad2: rad2delta (deletion, cell growth assay) PMID:37787768
- rad24: rad24delta (deletion, cell growth assay) PMID:37787768
- rad25: rad25delta (deletion, cell growth assay) PMID:37787768
- rad54: rad54delta (deletion, cell growth assay) PMID:37787768
- rap1: rap1delta (deletion, cell growth assay) PMID:37787768
- rav2: rav2delta (deletion, cell growth assay) PMID:37787768
- rbm8: rbm8delta (deletion, cell growth assay) PMID:37787768
- rcd1: rcd1delta (deletion, cell growth assay) PMID:37787768
- rcm1 (rRNA methyltransferase): rcm1delta (deletion, cell growth assay) PMID:37787768
- rdi1: rdi1delta (deletion, cell growth assay) PMID:37787768
- rdl2: rdl2delta (deletion, cell growth assay) PMID:37787768
